# calcium ion homeostasis

Organism: Macaca mulatta
Source: Gene Ontology annotations
Aspect: biological process
Evidence codes: IBA biological aspect of ancestor; IEA electronic annotation

Any process involved in the maintenance of an internal steady state of calcium ions within an organism or cell.

Genes annotated directly (2):
- CIB2 (calcium and integrin binding family member 2): involved in, IBA; IEA
- WFS1 (wolframin ER transmembrane glycoprotein): involved in, IBA; IEA

Genes annotated directly: involved in, IEA (19):
ALPL, NT5E, CALB1, FAM20A, ZNHIT1, ATP6V1B1, SPP1, TRPV5, SLC24A4, CALHM5, FGF23, TMTC2, PTH, ABCC6, WNK4, CYP27B1, JPH2, ITPR3, ANKH

Genes annotated directly: involved in, IBA (4):
PSEN2 PSEN1 CIB3 A0A5F8APL3

Further genes annotated to more specific terms (127):
- TMEM165 (transmembrane protein 165)
- SLC35G1 (solute carrier family 35 member G1)
- SPPL2C (signal peptide peptidase like 2C)
- HTR2C (5-hydroxytryptamine receptor 2C)
- MICU2 (mitochondrial calcium uptake 2)
- ATP2B1 (ATPase plasma membrane Ca2+ transporting 1)
- STC1 (stanniocalcin 1)
- WNT5A (Wnt family member 5A)
- ATP13A1 (ATPase 13A1)
- GPER1 (G protein-coupled estrogen receptor 1)
- EDN1 (endothelin 1)
- MICU1 (mitochondrial calcium uptake 1)
- CCL5 (C-C motif chemokine ligand 5)
- CALB2 (calbindin 2)
- EDNRA (endothelin receptor type A)
- CCL8 (C-C motif chemokine ligand 8)
- TRPC7 (transient receptor potential cation channel subfamily C member 7)
- STOML2 (stomatin like 2)
- KCNK16 (potassium two pore domain channel subfamily K member 16)
- PKHD1 (PKHD1 ciliary IPT domain containing fibrocystin/polyductin)
- MCUR1 (mitochondrial calcium uniporter regulator 1)
- TRPC4 (transient receptor potential cation channel subfamily C member 4)
- CHERP (calcium homeostasis endoplasmic reticulum protein)
- CNR1 (cannabinoid receptor 1)
- HTR2A (5-hydroxytryptamine receptor 2A)
- STIM2 (stromal interaction molecule 2)
- EDN2 (endothelin 2)
- PDZD8 (PDZ domain containing 8)
- TRPV4 (transient receptor potential cation channel subfamily V member 4)
- LETM1 (leucine zipper and EF-hand containing transmembrane protein 1)
- ATP2C2 (ATPase secretory pathway Ca2+ transporting 2)
- CAV1 (caveolin 1)
- CLCC1 (chloride channel CLIC like 1)
- ATP13A4 (ATPase 13A4)
- CHRNA7 (cholinergic receptor nicotinic alpha 7 subunit)
- KCNH1 (potassium voltage-gated channel subfamily H member 1)
- HCRTR2 (hypocretin receptor 2)
- A0A1D5RAZ7
- ATP13A5 (ATPase 13A5)
- CCDC47 (coiled-coil domain containing 47)
- CDH5 (cadherin 5)
- EDN3 (endothelin 3)
- SLC8B1 (solute carrier family 8 member B1)
- ATP2A3 (ATPase sarcoplasmic/endoplasmic reticulum Ca2+ transporting 3)
- ATP2A2 (ATPase sarcoplasmic/endoplasmic reticulum Ca2+ transporting 2)
- CDH23 (cadherin related 23)
- MAIP1 (matrix AAA peptidase interacting protein 1)
- SLC8A3 (solute carrier family 8 member A3)
- SLC24A3 (solute carrier family 24 member 3)
- HCRTR1 (hypocretin receptor 1)
- RYR1 (ryanodine receptor 1)
- MCUB (mitochondrial calcium uniporter dominant negative subunit beta)
- ATP13A2 (ATPase cation transporting 13A2)
- FATE1 (fetal and adult testis expressed 1)
- PTH1R (parathyroid hormone 1 receptor)
- ATP2C1 (ATPase secretory pathway Ca2+ transporting 1)
- TGM2 (transglutaminase 2)
- CALCB (calcitonin related polypeptide beta)
- CAV2 (caveolin 2)
- TRPC5 (transient receptor potential cation channel subfamily C member 5)
- DHRS7C (dehydrogenase/reductase 7C)
- HERPUD1 (homocysteine inducible ER protein with ubiquitin like domain 1)
- VPS54 (VPS54 subunit of GARP complex)
- AFG3L2 (AFG3 like matrix AAA peptidase subunit 2)
- SLC10A7 (solute carrier family 10 member 7)
- CCR1 (C-C motif chemokine receptor 1)
- ATP2B4 (ATPase plasma membrane Ca2+ transporting 4)
- TMEM178A (transmembrane protein 178A)
- ATP13A3 (ATPase 13A3)
- BOK (BCL2 family apoptosis regulator BOK)
- RYR2 (ryanodine receptor 2)
- GCM2 (glial cells missing transcription factor 2)
- C19H19orf12 (chromosome 19 C19orf12 homolog)
- PML (PML nuclear body scaffold)
- CD40 (CD40 molecule)
- TRPC3 (transient receptor potential cation channel subfamily C member 3)
- TRPC6 (transient receptor potential cation channel subfamily C member 6)
- MICU3 (mitochondrial calcium uptake family member 3)
- BAK1 (BCL2 antagonist/killer 1)
- PACS2 (phosphofurin acidic cluster sorting protein 2)
- SLC24A5 (solute carrier family 24 member 5)
- MCU (mitochondrial calcium uniporter)
- TMCO1 (transmembrane and coiled-coil domains 1)
- LOC114675515
- SLC30A1 (solute carrier family 30 member 1)
- SLC8A2 (solute carrier family 8 member A2)
- NPTN (neuroplastin)
- DRD4 (dopamine receptor D4)
- RAP1GDS1 (Rap1 GTPase-GDP dissociation stimulator 1)
- SELENOK (selenoprotein K)
- SLC25A23 (solute carrier family 25 member 23)
- SMDT1 (single-pass membrane protein with aspartate rich tail 1)
- CALCA (calcitonin related polypeptide alpha)
- RMDN3 (regulator of microtubule dynamics 3)
- ITPR1 (inositol 1,4,5-trisphosphate receptor type 1)
- NDST1 (N-deacetylase and N-sulfotransferase 1)
- CASR (calcium sensing receptor)
- YWHAE (tyrosine 3-monooxygenase/tryptophan 5-monooxygenase activation protein epsilon)
- SV2B (synaptic vesicle glycoprotein 2B)
- TRPA1 (transient receptor potential cation channel subfamily A member 1)
- SLC24A2 (solute carrier family 24 member 2)
- GRID2IP (Grid2 interacting protein)
- SLC24A1 (solute carrier family 24 member 1)
- ATP2B3 (ATPase plasma membrane Ca2+ transporting 3)
- STC2 (stanniocalcin 2)
- RYR3 (ryanodine receptor 3)
- ASPH (aspartate beta-hydroxylase)
- STIM1 (stromal interaction molecule 1)
- TRPC1 (transient receptor potential cation channel subfamily C member 1)
- DMTN (dematin actin binding protein)
- CASQ2 (calsequestrin 2)
- ATP2B2 (ATPase plasma membrane Ca2+ transporting 2)
- CCL3 (chemokine (C-C motif) ligand 3)
- THADA (THADA armadillo repeat containing)
- F2 (coagulation factor II, thrombin)
- KCTD17 (potassium channel tetramerization domain containing 17)
- ATP2A1 (ATPase sarcoplasmic/endoplasmic reticulum Ca2+ transporting 1)
- TMEM203 (transmembrane protein 203)
- DRD3 (dopamine receptor D3)
- ANXA6 (annexin A6)
- SLC8A1 (solute carrier family 8 member A1)
- CAV3 (caveolin 3)
- TPCN2 (two pore segment channel 2)
- ATP1B1 (ATPase Na+/K+ transporting subunit beta 1)
- TMEM64 (transmembrane protein 64)
- HTR2B (5-hydroxytryptamine receptor 2B)
- NPPC (natriuretic peptide C)

Identifier: GO:0055074
Synonyms: regulation of calcium ion concentration
Parent terms: is a monoatomic cation homeostasis; is a inorganic ion homeostasis
Child terms with annotated genes: intracellular calcium ion homeostasis (131)
